# PD233295

Organism: Homo sapiens
Source: Probes & Drugs

Targets (15):
- ESR1 (estrogen receptor 1): biochemical pActivity 4.63
- GAA (alpha glucosidase): biochemical pActivity 4.35
- GLA (galactosidase alpha): biochemical pActivity 4.55
- HPGD (15-hydroxyprostaglandin dehydrogenase): biochemical pActivity 4.55
- FBXO3 (F-box protein 3): biochemical pActivity 4.8
- MAPK1 (mitogen-activated protein kinase 1): biochemical pActivity 4.45
- TDP1 (tyrosyl-DNA phosphodiesterase 1): biochemical pActivity 4.8
- POLB (DNA polymerase beta): biochemical pActivity 4.75
- TP53 (tumor protein p53): biochemical pActivity 4.9
- KDM4E (lysine demethylase 4E): biochemical pActivity 4.55
- HSD17B10 (hydroxysteroid 17-beta dehydrogenase 10): biochemical pActivity 4.6
- TGR: biochemical pActivity 5.45
- FFP: biochemical pActivity 4.75
- L3MBTL1 (L3MBTL histone methyl-lysine binding protein 1): biochemical pActivity 4.65
- ALDH1A1 (aldehyde dehydrogenase 1 family member A1): biochemical pActivity 4.53
